Organism: Homo sapiens
Source: miEAA, miRPathDB GO Biological process mature

microRNAs (2):
hsa-miR-155-5p, hsa-miR-203a-3p

microRNA set: regulation of entry of bacterium into host cell
